N4BP2L2
Homo sapiens, Enrichr library BioPlex 2017

Set type: proteins that physically interact with the named protein or belong to its complex
Resource: http://bioplex.hms.harvard.edu/

Genes (22):
- CGRRF1 (cell growth regulator with ring finger domain 1)
- DNAJC10 (DnaJ heat shock protein family (Hsp40) member C10)
- F11 (coagulation factor XI)
- HNRNPLL (heterogeneous nuclear ribonucleoprotein L like)
- IQCN (IQ motif containing N)
- IRAK2 (interleukin 1 receptor associated kinase 2)
- LGALS3BP (galectin 3 binding protein)
- LYPD4 (LY6/PLAUR domain containing 4)
- LYZL1 (lysozyme like 1)
- NCAPH2 (non-SMC condensin II complex subunit H2)
- NXF2 (nuclear RNA export factor 2)
- OLFM2 (olfactomedin 2)
- PIGT (phosphatidylinositol glycan anchor biosynthesis class T)
- PRG2 (proteoglycan 2, pro eosinophil major basic protein)
- PRMT6 (protein arginine methyltransferase 6)
- PROZ (protein Z, vitamin K dependent plasma glycoprotein)
- PRPF4 (pre-mRNA splicing tri-snRNP complex factor PRPF4)
- RFXANK (regulatory factor X associated ankyrin containing protein)
- SIRT6 (sirtuin 6)
- TMPRSS5 (transmembrane serine protease 5)
- WNT16 (Wnt family member 16)
- WNT4 (Wnt family member 4)
